von Hippel-Lindau disease
Mus musculus, Rat Genome Database disease ontology annotations

An autosomal dominant disorder caused by mutations in a tumor suppressor gene. This syndrome is characterized by abnormal growth of small blood vessels leading to a host of neoplasms. They include HEMANGIOBLASTOMA in the RETINA; CEREBELLUM; and SPINAL CORD; PHEOCHROMOCYTOMA; pancreatic tumors; and renal cell carcinoma (see CARCINOMA, RENAL CELL). Common clinical signs include HYPERTENSION and neurological dysfunctions.

Identifier: DOID:14175
Synonyms: angiomatosis retinae; Familial Cerebelloretinal Angiomatosis; familial cerebello retinal angiomatosis; Hippel-Lindau disease; Hippel-Lindau syndrome; Lindau's disease
Parent terms: is a hemangioblastoma; is a Neurocutaneous Syndromes; is a Angiomatosis
Evidence codes: IAGP association of genotype and phenotype; ISO sequence orthology

Genes annotated directly (7):
- Braf (B-Raf proto-oncogene, serine/threonine kinase): ISO from ClinVar PMID:25741868
- Mmp3 (matrix metallopeptidase 3): onset, ISO PMID:19551141
- Ccnd1 (cyclin D1): ISO from CTD; ISO from OMIM
- Slc18a1 (solute carrier family 18 (vesicular monoamine), member 1): ISO PMID:16189177
- Epas1 (endothelial PAS domain protein 1): ISO PMID:22299048
- Cftr (CF transmembrane conductance regulator): ISO from ClinVar PMID:25741868
- Vhl (von Hippel-Lindau tumor suppressor): IAGP from MouseDO; ISO from OMIM; ISO from ClinVar PMID:10088816; 3 more
